# interleukin-17 receptor activity

Organism: Rattus norvegicus
Source: Gene Ontology annotations
Aspect: molecular function
Evidence codes: IBA biological aspect of ancestor; IEA electronic annotation; ISO sequence orthology

Combining with any member of the interleukin-17 family of cytokines and transmitting the signal from one side of the membrane to the other to initiate a change in cell activity.

Genes annotated directly (5):
- Il17ra (interleukin 17 receptor A): enables, IEA; IBA; ISO
- Il17rb (interleukin 17 receptor B): enables, IEA
- Il17rc (interleukin 17 receptor C): enables, IEA; IBA; ISO
- Il17rd (interleukin 17 receptor D): enables, IEA; IBA
- Il17re (interleukin 17 receptor E): enables, IEA; IBA

Further genes annotated to more specific terms (2):
Il27ra, Il6st

Identifier: GO:0030368
Synonyms: IL-17 receptor activity; IL-17R
Parent terms: is a cytokine receptor activity
Child terms with annotated genes: interleukin-27 receptor activity (2)
